Organism: Mus musculus
Source: Alliance of Genome Resources curated wild-type expression
Aspect: anatomical structure

Genes expressed here (4):
- Mmp14 (matrix metallopeptidase 14 (membrane-inserted)): (TS25, RNA in situ) PMID:9325265
- Osmr (oncostatin M receptor): (TS27, RNA in situ) PMID:12049776
- Sox9 (SRY (sex determining region Y)-box 9): (TS24, immunohistochemistry) PMID:26806292; (TS28, immunohistochemistry) PMID:26806292
- Timp2 (tissue inhibitor of metalloproteinase 2): (TS25, RNA in situ) PMID:9325265

Structure: hip joint
Identifier: EMAPA:19136
Parent terms: is a hindlimb joint; part of hip
